Organism: Homo sapiens
Source: Orphanet rare diseases and associated genes

Associated genes (1):
- H19 (H19 imprinted maternally expressed transcript): role in the phenotype, PMID:15314640

Disease: Beckwith-Wiedemann syndrome due to 11p15 microdeletion
Identifier: ORPHA:231127
Parent terms: is a Beckwith-Wiedemann syndrome; is a Partial deletion of the short arm of chromosome 11 syndrome
